Pathway: Mannose metabolism
Species: Mus musculus
Database: PANTHER Pathway, Enrichment Map gene sets
Identifier: P02752
Note: members projected from human orthologs

Genes (6):
Gmds, Gmppa, Gmppb, Mpi, Pmm1, Pmm2
